Organism: Homo sapiens
Source: Enrichr library PFOCR Pathways 2023
Set type: genes read from a pathway figure of a published paper
Resource: https://pfocr.wikipathways.org/

Genes (14):
- MAML1 (mastermind like transcriptional coactivator 1)
- JAG1 (jagged canonical Notch ligand 1)
- DLL3 (delta like canonical Notch ligand 3)
- NOTCH2 (notch receptor 2)
- CCND3 (cyclin D3)
- CDKN1A (cyclin dependent kinase inhibitor 1A)
- NOTCH3 (notch receptor 3)
- NOTCH1 (notch receptor 1)
- NOTCH4 (notch receptor 4)
- NRARP (NOTCH regulated ankyrin repeat protein)
- DLL4 (delta like canonical Notch ligand 4)
- DLL1 (delta like canonical Notch ligand 1)
- JAG2 (jagged canonical Notch ligand 2)
- MYC (MYC proto-oncogene, bHLH transcription factor)

Set: PMC4520755 F1
Study: PMC4520755
